Organism: Homo sapiens
Source: Human Reference Atlas ASCT+B tables
Organ: main bronchus

Gene markers (10):
ACTA2, CNN1, COL1A2, DCN, DES, LGR6, MFAP4, MYH11, PLN, SACK1D

Protein markers (4):
ACTA2, CNN1, LGR6, TAGLN

Cell type: bronchial smooth muscle cell, main bronchus
Located in: main bronchus smooth muscle
